regulation of neurogenesis (GO:0050767)
Caenorhabditis elegans, WormEnrichr library GO Biological Process GeneRIF Predicted zscore

Set type: genes predicted for the term from their co-expression with genes already linked to it

Genes (200):
ccep-290 dex-1 slo-1 cdh-3 flcn-1 lron-11 C52B9.8 fln-2 dsh-1 F57G12.1 T28D6.4 vab-3 tbx-2 ced-11 chts-1 alg-1 cbp-1 F20C5.6 W04A8.4 eri-12 daf-19 Y67D8C.9 spc-1 mig-10 ptr-25
scd-1 magi-1 unc-73 sup-37 ttbk-7 dgn-1 mig-15 atf-6 kal-1 dpy-21 ten-1 Y43F8C.3 unc-70 ceh-20 ddr-1 ttx-1 ceh-6 ldb-1 hpk-1 ajm-1 F28E10.1 ptp-3 F57A8.1 jac-1 Y71A12B.18
elt-6 hst-3.2 lin-17 agr-1 K09F5.6 igcm-2 C16H3.3 marc-4 daf-3 F13E9.11 rsf-1 lgl-1 K01A2.3 C05E11.3 rga-2 syg-1 tol-1 toca-1 dip-2 cutl-28 sad-1 bug-1 madd-2 chd-3 sdn-1
miz-1 plx-2 aat-3 syg-2 eya-1 egl-30 cam-1 bam-2 ptrn-1 tag-278 dyf-7 nlr-1 tsp-17 zag-1 F52G3.1 set-19 unc-44 ZK287.1 mec-8 mab-20 igcm-3 myrf-2 cwn-2 W03G11.4 zfp-1
attf-4 pha-4 gogo-1 max-1 ptrg-1 dys-1 lrch-1 Y73F8A.5 dpy-27 fmil-1 rig-5 cls-3 F38B6.6 apa-2 syd-9 hlb-1 rrc-1 Y39G10AR.11 nab-1 B0198.3 lad-2 shn-1 faxc-1 sma-9 nsy-4
zig-10 C29H12.6 let-526 jmjd-3.1 unc-115 arrd-4 syd-2 zoo-1 mapk-15 grdn-1 din-1 ftt-2 unc-6 egl-46 crb-1 dep-1 ebax-1 F46H5.4 F26F12.3 afd-1 eva-1 rig-1 gldi-4 ncx-3 unc-5
ptp-1 ncam-1 che-2 hbl-1 che-3 twf-2 bet-2 F53B3.5 atf-2 Y64G10A.7 chd-7 cnt-2 dpy-22 C06B8.7 F47G4.4 pros-1 rhgf-2 C35E7.4 let-19 ifa-3 lin-59 aex-3 cdh-9 sax-3 fmi-1
gei-4 cfz-2 col-121 baz-2 ceh-48 klc-2 F14B4.1 coh-1 T09B4.5 R03H10.2 syd-1 F07A5.4 hmr-1 osg-1 nsy-1 ddr-2 F54E4.3 cst-1 F33G12.6 ttyh-1 sor-1 apl-1 dlg-1 F10G8.8 F11D5.1
